# ATP:ADP adenylyltransferase activity

Organism: Canis lupus familiaris
Source: Gene Ontology annotations
Aspect: molecular function
Evidence codes: IBA biological aspect of ancestor; IEA electronic annotation

Catalysis of the reaction: ADP + ATP = phosphate + P(1),P(4)-bis(5'-adenosyl)tetraphosphate.

Genes annotated directly (1):
- KARS1 (lysyl-tRNA synthetase 1): enables, IBA; IEA

Identifier: GO:0003877
Parent terms: is a adenylyltransferase activity
